# Ogden syndrome

Organism: Caenorhabditis elegans
Source: Alliance of Genome Resources disease annotations
Evidence codes: IEA electronic annotation

A syndrome characterized by postnatal growth failure, severely delayed psychomotor development, variable dysmorphic features, and hypotonia and has material basis in X-linked recessive or X-linked dominant mutation in the NAA10 gene on chromosome Xq28.

Associated genes (1):
- daf-31 (N-alpha-acetyltransferase daf-31): implicated via orthology, IEA based on ARD1 (Sce), NAA10 (Hsa)

Identifier: DOID:0050781
Synonyms: N-alpha-acetyltransferase; NATD; N-terminal acetyltransferase deficiency; OGDNS; X-linked malformation and infantile lethality syndrome
Parent terms: is a X-linked monogenic disease; is a syndrome; is a carbohydrate metabolic disorder; is a N Acetyltransferase Deficiency; is a Growth Disorders; is a Multiple Abnormalities; is a Developmental Disabilities; is a Psychomotor Disorders
